abolished protein galactosylation during vegetative growth
Schizosaccharomyces pombe, PomBase single-locus phenotype annotations

A cellular process phenotype observed in the vegetative growth phase of the life cycle in which the galactosylation of one or more specific proteins, or of specific protein sites, does not occur. Protein galactosylation is the addition of a galactose residue to a protein amino acid.

Identifier: FYPO:0003728
Synonyms: protein galactosylation abolished during vegetative growth
Parent terms: is a abnormal protein glycosylation during vegetative growth

Genes whose perturbation gives this phenotype (2):
- gms1 (Golgi UDP-galactose transmembrane transporter Gms1): gms1delta (deletion, gel electrophoresis) PMID:19942659
- uge1 (UDP-glucose 4-epimerase Uge1): uge1delta (deletion, Other) PMID:19942659
